# Msl1 (male specific lethal 1)

Organism: Mus musculus
Source: TransmiR v3, ChIP-seq

Level 1: binding at a predicted promoter (9):
mmu-let-7b, mmu-let-7c-2, mmu-mir-101c, mmu-mir-1893, mmu-mir-195a, mmu-mir-3064, mmu-mir-497a, mmu-mir-497b, mmu-mir-9-3

Level 2: binding at a promoter supported by high-throughput data (4):
- mmu-mir-7237
- mmu-mir-3061
- mmu-mir-5128
- mmu-mir-343
